Organism: Homo sapiens
Source: GenCC gene-disease validity submissions

Genes (1):
- ARX (aristaless related homeobox): moderate (x-linked, Ambry Genetics)

Disease: intellectual disability, X-linked, with or without seizures, ARX-related
Identifier: MONDO:0010317
